GO term: mitochondrial depolarization
Species: Homo sapiens
Database: Gene Ontology annotations
Description: The process in which the potential difference across the mitochondrial membrane is reduced from its steady state level.
Identifier: GO:0051882
Synonyms: mitochondria depolarization; mitochondrial depolarisation; mitochondrial membrane depolarization; mitochondrion depolarization
Parent terms: is a regulation of mitochondrial membrane potential; is a membrane depolarization
Aspect: biological process
Evidence codes: IMP mutant phenotype; TAS traceable author statement

Genes annotated directly (3):
- ATP5IF1 (ATP synthase inhibitory factor subunit 1): involved in, IMP PMID:24005319
- ABL1 (ABL proto-oncogene 1, non-receptor tyrosine kinase): involved in, TAS (occurs in mitochondrion) PMID:24522549
- CDKN2A (cyclin dependent kinase inhibitor 2A): involved in, IMP PMID:25217637
